Organism: Homo sapiens
Source: Harmonizome dataset DisGeNET Gene-Disease Associations
Set type: disease
Association: gene-disease associations curated from genetic association studies
Measurement: genetic association by data aggregation from genome-wide association and other genetic association studies

Genes (49):
CHGA, SIGLEC7, NMBR, ACTB, HCLS1, HRH2, GRP, CASR, TP53, CDH1, KHSRP, ATP12A, CDKN2D, IGFBP1, POMC, POTEF, BBS2, GFAP, SCTR, ATP4A, SSTR5, IGF1, CDKN2A, SMAD4, TCF3,
IGF1R, GAST, ERBB2, CDKN2B, GRPR, HGF, MEN1, TNFRSF1B, IL2RB, EGFR, EGF, CD44, NMB, VIP, S100B, APC, SCT, SST, GH1, PYGM, FFAR1, MET, CUX1, PSIP1

Gene list: Gastrinoma
A neuroendocrine tumor that results_in an overproduction of gastric acid. (Human Disease Ontology, DOID_5577)
Link: https://www.disgenet.org/browser/0/1/0/C0017150
